# negative regulation of positive chemotaxis

Organism: Macaca mulatta
Source: Gene Ontology annotations
Aspect: biological process
Evidence codes: IEA electronic annotation

Any process that stops, prevents, or reduces the frequency, rate or extent of the directed movement of a motile cell or organism towards a higher concentration in a concentration gradient of a specific chemical.

Genes annotated directly (1):
- ANGPT2 (angiopoietin 2): involved in, IEA

Identifier: GO:0050928
Synonyms: down regulation of positive chemotaxis; down-regulation of positive chemotaxis; downregulation of positive chemotaxis
Parent terms: is a negative regulation of chemotaxis; is a regulation of positive chemotaxis
Regulates: negatively regulates positive chemotaxis
